# ZNF440 (zinc finger protein 440)

Organism: Homo sapiens
Source: ChEA3 tissue library, circulatory
Content: genes co-expressed with the factor in samples of this tissue

Co-expressed genes (300):
ZNF562, PFN1P2, AGO3, ZNF506, ATXN3, KRABD5, HELB, ZNF546, CCDC30, ZNF347, DLEU1, ZNF431, MTO1, ZNF439, ZNF445, SLC35A3, KLRD1, ZNF37BP, ZFP14, GADL1, ADCY2, ASPA, PDE6A, NIBAN3, CDKL5,
ZNF891, INTS6, SLC35E3, CCDC125, ZNF611, AL023806.1, GLB1L3, C4orf36, HLA-DQA1, ZNF383, WFDC1, PUS7L, ZNF788P, ACSM2B, ZNF708, SMAD2, CATSPER2, ZNF774, INO80D, SHPRH, OLA1P3, GPR155, C4BPB, AKR1B15, PCDHA4,
PHC3, GPATCH2L, RP11-386I23.1, SLC27A5, SERPINA10, RP11-153M7.3, ANKRD20A19P, EYS, CYB5R4, ZC3H11D, CTD-2554C21.2, RP11-308D16.2, SLC25A16, ZNF37A, TIGD1, KANSL1L, ZNF780A, BMS1P1, ZBTB37, RP11-307A17.2, CTD-2311M21.2, CD38, UBN2, RP11-484L7.2, RPS6KA5,
RP11-124L9.2, RP11-646I6.3, HAPSTR1, LHFPL5, FTO, RP11-455G16.1, HOOK3, DELEC1, CYB5R5, ODF2L, L2HGDH, AC073333.1, ZNF587, TCEANC2, KIAA2012, ACSBG1, PARP15, KIR3DX1, OPRM1, ZNF529, C5AR2, AP3B2, POLK, POU5F2, SLC71A3P,
EPPIN, UNC80, ZNF224, ZNF814, GOLGA2P5, ZBTB25, BRWD1, APOL4, DDHD1, KLF8, STK33, YIPF4, ZNF791, RP11-226E21.4, RP11-1023L17.1, WHAMMP3, MMS22L, NAIP, C12orf76, KIAA0825, ERVW-1, IGFL4, BLOC1S6, SPATA6L, FAM221A,
ATAD2B, N4BP2L2, USF3, LRRTM2, ZNF264, FGF13, ZEB2, TTC34, LINC02898, TRAPPC3L, ZNF233, TAS2R30, KYNU, GABPB2, C15orf40, UBE3D, SCAF11, FAM227A, ZNF670-ZNF695, MCF2L2, ZNF283, KCNB1, GALR1, FAM47E, ABHD12B,
SAG, B4GALNT2, TMEM236, ZNF154, CSMD3, USP8, NPAP1, TEX9, ASB3, MTRFR, ZNF765, SCAND2P, ANKRD36BP2, KIN, ZNF793, FAM241A, NEGR1, PTBP2, SREK1, TYW5, STK3, MBD5, DMAC2L, KCNV1, RP11-33B1.1,
RP11-9J18.1, SPDYE16, ADGRE2, AC008072.1, ARID2, RASEF, HLA-L, CYSLTR1, TMC2, DYNAP, RBM12B, MAGI2, TBL1XR1, ZBTB44, SRGAP3, N4BP2, ZNF566, TAS2R64P, NXNL2, CA5B, UGT1A1, CFAP69, MGAT4C, HACE1, IKZF3,
BAZ2B, NPIPB4, ZNF667, RP11-453N18.1, POLR1HASP, ZDHHC15, CFL1P1, SLC14A2, ZNF714, TPH2, GK5, RPAP2, PGBD2, ZNF626, ADH4, ZNF675, ARIH1, USP49, ZNF555, EFCAB6, AC092881.1, ALG11, POLR2J3, GOLGA2P11, SHISA9,
MDM4, AL136097.1, ZNF382, NUFIP2, ZNF780B, MKLN1, PDZD8, SFT2D2, ZNF8, OPHN1, STXBP4, PIAS2, ZNF26, CCDC171, C2orf81, CAPS2, IYD, GPR18, ATXN7, DNAJB14, SMG1, KCNJ13, PTEN, CLN5, NEDD4,
ORC4, CTCFL, ATP10B, VNN3P, LCN15, ZBTB20, RP11-504P24.3, CCDC66, ACSM2A, DPY19L2P2, WDPCP, S100PBP, TMEM45A, MYSM1, UTS2B, RGMA, ZNF621, PHIP, SACK1F, TTC39B, KMT2C, ALG10B, ZNF280D, ADGRF1, SFXN2,
THAP6, VMP1, XRCC2, AP4S1, E2F5, SYT15, POU2F1, ANXA13, B3GAT1, ZNF200, ZNF587B, BMP2K, CCDC122, NWD1, MED28, DGKH, DMTF1, B3GALT5, ADGRG2, GLIPR1L2, SUZ12P1, ZNF397, DICER1, HTN1, LYRM7
